cytosine metabolic process
Mus musculus, Gene Ontology annotations

The chemical reactions and pathways involving cytosine, 4-amino-2-hydroxypyrimidine, a pyrimidine derivative that is one of the five main bases found in nucleic acids; it occurs widely in cytidine derivatives.

Identifier: GO:0019858
Synonyms: cytosine metabolism
Parent terms: is a pyrimidine nucleobase metabolic process
Aspect: biological process
Evidence codes: IDA direct assay; IMP mutant phenotype

Genes annotated directly (2):
- Mapk1 (mitogen-activated protein kinase 1): acts upstream of or within, IDA PMID:15284227
- Tet2 (tet methylcytosine dioxygenase 2): acts upstream of or within, IMP PMID:21803851
